Organism: Gallus gallus
Source: miEAA, miRBase Seed family mature

microRNAs (1):
gga-miR-20b-3p

microRNA set: CUGUAAU
